HP_ABNORMAL_FETAL_PHYSIOLOGY
Homo sapiens, MSigDB 2026.2.Hs, Human Phenotype Ontology

Abnormal fetal physiology. Any functional anomaly of the fetus. []

Exact source: HP:0034059

Members (331):
AARS1, ABCB4, ABCC6, ABCD4, ACTA1, ACTL6B, ADCY6, ADGRG6, AFF2, ALDH7A1, ALG14, ALG8, ALG9, ANKRD11, AP1S2, AP3B2, ASCC1, ASCL1, ASNS, ATAD3A, ATP1A2, ATP1A3, ATP6V1A, ATP8B1, B3GLCT,
BICD2, BIN1, BORCS5, BRD4, BUB1, CACNA1A, CACNA1B, CACNA2D1, CAMK2B, CAMKMT, CCDC174, CCDC47, CDC42BPB, CDK19, CELF2, CHRNA1, CHRND, CHRNE, CHRNG, CHUK, CLPB, CLTC, CNKSR2, CNTN1, CNTNAP1,
COL12A1, COL1A1, COL1A2, COL25A1, COL6A1, COL6A2, COL6A3, COX11, COX15, CPLX1, CPSF3, CRELD1, CRPPA, CTBP1, CTCF, CYFIP2, DALRD3, DEPDC5, DHCR7, DHDDS, DMPK, DNA2, DNM1, DNM1L, DNM2,
DNMT3A, DOCK6, DOK7, DPAGT1, DPH5, DPYSL5, DST, EBF3, EEF1A2, EMC10, ENPP1, EPG5, ERBB3, ERCC5, ERGIC1, EXOSC9, EXTL3, FBXO28, FEM1B, FGF12, FGFR3, FGFRL1, FILIP1, FKBP14, FOXG1,
FOXRED1, FXR1, FZR1, GABBR2, GABRA2, GABRA5, GABRB2, GABRG2, GBA1, GBE1, GFPT1, GGPS1, GLDN, GLE1, GLRB, GMPPB, GNB2, GOSR2, GPKOW, GRIN2D, H19, H4C3, HACD1, HCN1, HDAC8,
HERC2, HIVEP2, HSPG2, IFT56, IGF2, IGHMBP2, IKZF1, IL1RN, IL2RB, IPO8, ITGA7, JKAMP, KBTBD13, KCNA2, KCNB1, KCNC2, KCNH5, KCNQ5, KDM2B, KDM6B, KIF21A, KIF5C, KLHL40, KLHL41, LETM1,
LGI4, LMNA, LMOD3, LRPPRC, MAGEL2, MAP3K20, MAP3K7, MAU2, MDGA2, MEGF10, MKRN3, MPZ, MT-ND1, MT-ND2, MT-ND3, MTM1, MTMR14, MUSK, MYCN, MYF6, MYH3, MYL1, MYL2, MYMK, MYO9A,
MYOD1, MYPN, MYT1L, NAA10, NAA20, NALCN, NDN, NDUFA1, NDUFA10, NDUFA11, NDUFA6, NDUFA9, NDUFAF1, NDUFAF2, NDUFAF3, NDUFAF4, NDUFAF5, NDUFAF8, NDUFB10, NDUFB11, NDUFB3, NDUFB9, NDUFS1, NDUFS2, NDUFS3,
NDUFS4, NDUFS6, NDUFS7, NDUFS8, NDUFV1, NDUFV2, NEB, NECAP1, NEK9, NELFA, NEXMIF, NEXN, NFASC, NIPBL, NOTCH3, NPAP1, NSD1, NSD2, NTRK2, NUBPL, NUP188, NUP88, NUS1, OCA2, ODC1,
PACS2, PARS2, PAX7, PEX1, PEX19, PEX2, PEX3, PGAP2, PGBD5, PHGDH, PHOX2B, PIGA, PIGG, PIGS, PLOD1, PLPBP, POLR2A, PPM1B, PPP3CA, PREPL, PRUNE1, PSAT1, PTPMT1, PTRH2, PWAR1,
PWRN1, RAD21, RAI1, RAPSN, RET, RIPK4, RNU2-2, RNU5B-1, RNU6ATAC, RPL11, RYR1, SCN1A, SCN3A, SCN4A, SCN8A, SCYL2, SELENON, SHQ1, SLC13A5, SLC16A2, SLC18A3, SLC1A2, SLC25A19, SLC25A26, SLC2A1,
SLC38A3, SLC3A1, SLC6A9, SMC1A, SMC3, SMN1, SNAP25, SNAPIN, SNORD115-1, SNORD116-1, SNRPN, SNUPN, SON, SOX10, SOX17, SPEN, SRSF1, SYNE1, SYNGAP1, SYNJ1, SYT2, SZT2, TBCK, THOC2, TIMMDC1,
TM2D3, TMCO1, TMEM126B, TNNC2, TOR1A, TPM2, TPM3, TRAIP, TRAK1, TRIP4, TRPV4, TSFM, TUBA1A, UBA1, UBA5, UFSP2, UNC13A, UNC45B, UQCRFS1, USP18, USP7, VAMP1, VIPAS39, VPS13B, VPS33B,
WDR62, WWOX, YWHAG, ZBTB42, ZC4H2, ZMPSTE24
